# long QT syndrome 1

Organism: Danio rerio
Source: Alliance of Genome Resources disease annotations
Evidence codes: IEA electronic annotation

A long QT syndrome that has material basis in dominant inheritance of mutation in the KCNQ1 gene on chromosome 11p15.5-p15.4.

Associated genes (2):
- kcnq1.1 (potassium voltage-gated channel subfamily Q member 1, tandem duplicate 1): implicated via orthology, IEA based on KCNQ1 (Hsa), Kcnq1 (Mmu)
- kcnq1.2 (potassium voltage-gated channel, KQT-like subfamily, member 1.2): implicated via orthology, IEA based on KCNQ1 (Hsa), Kcnq1 (Mmu)

Identifier: DOID:0110644
Synonyms: long QT syndrome, LQT1 subtype; long QT syndrome type 1; LQT1; LQT1 subtype; ventricular fibrillation with prolonged QT interval
Parent terms: is a autosomal dominant disease; is a digenic disease; is a long QT syndrome
